Organism: Escherichia coli K-12
Source: Gene Ontology annotations
Aspect: molecular function
Evidence codes: IDA direct assay

Shown not to apply (1):
- glpF (glycerol facilitator): enables, IDA PMID:8584435

Further genes annotated to more specific terms (1):
aqpZ

GO term: water transmembrane transporter activity
Enables the transfer of water (H2O) from one side of a membrane to the other.
Identifier: GO:0005372
Parent terms: is a transmembrane transporter activity
Child terms with annotated genes: water channel activity (1)
